# response to purine-containing compound

Organism: Homo sapiens
Source: miEAA, miRPathDB GO Biological process mature

microRNAs (5):
hsa-miR-101-3p, hsa-miR-128-3p, hsa-miR-223-3p, hsa-miR-29b-3p, hsa-miR-494-3p
